central brain primordium (part 1 of 3)
Drosophila melanogaster, Alliance of Genome Resources curated wild-type expression

Primordium of the embryonic central brain in the extended germ band and dorsal closure embryo.

Identifier: FBbt:00005542
Parent terms: is a developing embryonic structure; is a primordium; is a anterior ectoderm derivative; part of extended germ band embryo; part of dorsal closure embryo
Child terms with annotated genes: anterior protocerebral neuromere (1); mushroom body primordium (23); pars intercerebralis primordium (38); protocerebrum primordium (8); procephalic glioblast (3); pars lateralis primordium (2)

Genes expressed here (904):
- otp: (embryonic stage 11, RNA in situ); (embryonic stage 12, RNA in situ)
- SmD1: (embryonic stage 11, RNA in situ); (embryonic stage 12, RNA in situ)
- CG11248: (embryonic stage 11, RNA in situ); (embryonic stage 12, RNA in situ)
- Sac1: (embryonic stage 11, RNA in situ); (embryonic stage 12, RNA in situ)
- Stt3B: (embryonic stage 12, RNA in situ); (embryonic stage 11, RNA in situ)
- Nup50: (embryonic stage 12, RNA in situ); (embryonic stage 11, RNA in situ); 2 more
- CG30122: (embryonic stage 9, RNA in situ); (embryonic stage 12, RNA in situ); 2 more
- Rox8: (embryonic stage 11, RNA in situ); (embryonic stage 12, RNA in situ)
- Usp5: (embryonic stage 12, RNA in situ); (embryonic stage 11, RNA in situ)
- kn: (embryonic stage 11, RNA in situ); (embryonic stage 12, RNA in situ)
- lola: (embryonic stage 11, RNA in situ); (embryonic stage 12, RNA in situ)
- Sr-CII: (embryonic stage 12, RNA in situ); (embryonic stage 11, RNA in situ)
- rau: (embryonic stage 9, RNA in situ); (embryonic stage 10, RNA in situ)
- rump: (embryonic stage 11, RNA in situ); (embryonic stage 12, RNA in situ); 2 more
- grim (grim): (embryonic stage 11, RNA in situ); (embryonic stage 12, RNA in situ)
- Raf (Raf oncogene): (embryonic stage 11, RNA in situ); (embryonic stage 12, RNA in situ)
- Nxt1: (embryonic stage 9, RNA in situ); (embryonic stage 10, RNA in situ)
- shep: (embryonic stage 12, RNA in situ); (embryonic stage 11, RNA in situ)
- ft: (embryonic stage 10, RNA in situ); (embryonic stage 9, RNA in situ)
- CenG1A: (embryonic stage 10, RNA in situ); (embryonic stage 11, RNA in situ); 2 more
- Orct: (embryonic stage 11, RNA in situ); (embryonic stage 12, RNA in situ)
- TBPH: (embryonic stage 11, RNA in situ); (embryonic stage 12, RNA in situ)
- Mcm3: (embryonic stage 9, RNA in situ); (embryonic stage 10, RNA in situ); 2 more
- dve: (embryonic stage 9, RNA in situ); (embryonic stage 12, RNA in situ); 2 more
- olf413: (embryonic stage 11, RNA in situ); (embryonic stage 12, RNA in situ)
- nemy: (embryonic stage 11, RNA in situ); (embryonic stage 12, RNA in situ)
- Tif-IA: (embryonic stage 12, RNA in situ); (embryonic stage 11, RNA in situ)
- Ote: (embryonic stage 11, RNA in situ); (embryonic stage 12, RNA in situ)
- wgn: (embryonic stage 11, RNA in situ); (embryonic stage 12, RNA in situ)
- MESR3: (embryonic stage 10, RNA in situ); (embryonic stage 9, RNA in situ)
- Prp16: (embryonic stage 11, RNA in situ); (embryonic stage 12, RNA in situ)
- spn-B: (embryonic stage 11, RNA in situ); (embryonic stage 12, RNA in situ)
- Ing5: (embryonic stage 9, RNA in situ); (embryonic stage 10, RNA in situ); 2 more
- La: (embryonic stage 9, RNA in situ); (embryonic stage 10, RNA in situ)
- Rrp1: (embryonic stage 11, RNA in situ); (embryonic stage 9, RNA in situ); 2 more
- CG1233: (embryonic stage 11, RNA in situ); (embryonic stage 12, RNA in situ)
- Cdc6: (embryonic stage 9, RNA in situ); (embryonic stage 10, RNA in situ); 2 more
- Bin1: (embryonic stage 12, RNA in situ); (embryonic stage 11, RNA in situ)
- CG14722: (embryonic stage 9, RNA in situ); (embryonic stage 10, RNA in situ)
- rept: (embryonic stage 12, RNA in situ); (embryonic stage 10, RNA in situ); 2 more
- Acn: (embryonic stage 12, RNA in situ); (embryonic stage 11, RNA in situ)
- Ptx1: (embryonic stage 12, RNA in situ); (embryonic stage 11, RNA in situ)
- CG5282: (embryonic stage 11, RNA in situ); (embryonic stage 12, RNA in situ)
- toc: (embryonic stage 12, RNA in situ); (embryonic stage 10, RNA in situ); 2 more
- Cyt-c-p: (embryonic stage 12, RNA in situ); (embryonic stage 11, RNA in situ)
- HmgD: (embryonic stage 11, RNA in situ); (embryonic stage 12, RNA in situ); 2 more
- CG14712: (embryonic stage 11, RNA in situ); (embryonic stage 12, RNA in situ)
- PolQ: (embryonic stage 11, RNA in situ); (embryonic stage 12, RNA in situ)
- Nrt: (embryonic stage 12, RNA in situ); (embryonic stage 10, RNA in situ); 2 more
- Dph1: (embryonic stage 11, RNA in situ); (embryonic stage 12, RNA in situ)
- CG13920: (embryonic stage 11, RNA in situ); (embryonic stage 12, RNA in situ)
- Alh: (embryonic stage 12, RNA in situ); (embryonic stage 11, RNA in situ); 2 more
- tou: (embryonic stage 12, RNA in situ); (embryonic stage 11, RNA in situ)
- Arp5: (embryonic stage 12, RNA in situ); (embryonic stage 11, RNA in situ)
- CG11906: (embryonic stage 11, RNA in situ); (embryonic stage 12, RNA in situ)
- l(3)neo38: (embryonic stage 10, RNA in situ); (embryonic stage 9, RNA in situ); 2 more
- tap (target of Poxn): (embryonic stage 9, RNA in situ); (embryonic stage 11, RNA in situ); 2 more
- Ocho: (embryonic stage 9, RNA in situ); (embryonic stage 10, RNA in situ)
- rdx: (embryonic stage 11, RNA in situ); (embryonic stage 9, RNA in situ); 2 more
- for: (embryonic stage 10, RNA in situ); (embryonic stage 9, RNA in situ); 2 more
- flfl: (embryonic stage 11, RNA in situ); (embryonic stage 12, RNA in situ)
- bdwf: (embryonic stage 11, RNA in situ); (embryonic stage 12, RNA in situ)
- E(spl)m2-BFM: (embryonic stage 12, RNA in situ); (embryonic stage 9, RNA in situ); 2 more
- chk: (embryonic stage 11, RNA in situ); (embryonic stage 10, RNA in situ); 2 more
- trbl: (embryonic stage 12, RNA in situ); (embryonic stage 9, RNA in situ); 2 more
- BEAF-32: (embryonic stage 10, RNA in situ); (embryonic stage 9, RNA in situ); 2 more
- nerfin-2: (embryonic stage 11, RNA in situ); (embryonic stage 12, RNA in situ)
- CG3436: (embryonic stage 12, RNA in situ); (embryonic stage 11, RNA in situ)
- wech: (embryonic stage 12, RNA in situ); (embryonic stage 11, RNA in situ); 2 more
- Rca1 (Regulator of cyclin A1): (embryonic stage 11, RNA in situ); (embryonic stage 12, RNA in situ)
- cav: (embryonic stage 11, RNA in situ); (embryonic stage 12, RNA in situ)
- CG3097: (embryonic stage 9, RNA in situ); (embryonic stage 12, RNA in situ); 2 more
- nuf: (embryonic stage 10, RNA in situ); (embryonic stage 11, RNA in situ); 2 more
- BubR1 (Bub1-related kinase): (embryonic stage 12, RNA in situ); (embryonic stage 11, RNA in situ)
- Elba2: (embryonic stage 10, RNA in situ); (embryonic stage 9, RNA in situ)
- CG10638: (embryonic stage 11, RNA in situ); (embryonic stage 12, RNA in situ)
- CG13928: (embryonic stage 11, RNA in situ); (embryonic stage 12, RNA in situ)
- pros: (embryonic stage 9, RNA in situ); (embryonic stage 10, RNA in situ); 2 more
- HmgZ: (embryonic stage 12, RNA in situ); (embryonic stage 11, RNA in situ)
- TTLL5: (embryonic stage 11, RNA in situ); (embryonic stage 12, RNA in situ)
- CG7656: (embryonic stage 9, RNA in situ); (embryonic stage 11, RNA in situ); 2 more
- vtd: (embryonic stage 11, RNA in situ); (embryonic stage 12, RNA in situ)
- Duba: (embryonic stage 12, RNA in situ); (embryonic stage 11, RNA in situ)
- tll: (embryonic stage 9, RNA in situ); (embryonic stage 12, RNA in situ); 2 more
- Mapmodulin: (embryonic stage 12, RNA in situ); (embryonic stage 11, RNA in situ)
- Lint-O: (embryonic stage 10, RNA in situ); (embryonic stage 9, RNA in situ)
- fd59A: (embryonic stage 9, RNA in situ); (embryonic stage 12, RNA in situ); 2 more
- CG3764: (embryonic stage 9, RNA in situ); (embryonic stage 11, RNA in situ); 2 more
- Dll: (embryonic stage 12, RNA in situ); (embryonic stage 9, RNA in situ); 2 more
- Kr: (embryonic stage 12, RNA in situ); (embryonic stage 11, RNA in situ); 2 more
- msk: (embryonic stage 11, RNA in situ); (embryonic stage 12, RNA in situ)
- CG3732: (embryonic stage 11, RNA in situ); (embryonic stage 12, RNA in situ); 2 more
- Gmd: (embryonic stage 12, RNA in situ); (embryonic stage 11, RNA in situ)
- SRPK: (embryonic stage 9, RNA in situ); (embryonic stage 11, RNA in situ); 2 more
- sick: (embryonic stage 12, RNA in situ); (embryonic stage 11, RNA in situ)
- Men: (embryonic stage 12, RNA in situ); (embryonic stage 11, RNA in situ)
- zld: (embryonic stage 12, RNA in situ); (embryonic stage 11, RNA in situ)
- Meltrin: (embryonic stage 10, RNA in situ); (embryonic stage 9, RNA in situ)
- Bili: (embryonic stage 11, RNA in situ); (embryonic stage 10, RNA in situ); 2 more
- Hou: (embryonic stage 10, RNA in situ); (embryonic stage 11, RNA in situ); 2 more
- CG8289 (uncharacterized protein): (embryonic stage 12, RNA in situ); (embryonic stage 11, RNA in situ)
- schlank: (embryonic stage 11, RNA in situ); (embryonic stage 12, RNA in situ)
- E(spl)mgamma-HLH: (embryonic stage 10, RNA in situ); (embryonic stage 11, RNA in situ); 2 more
- Atg3: (embryonic stage 11, RNA in situ); (embryonic stage 12, RNA in situ)
- pxb: (embryonic stage 9, RNA in situ); (embryonic stage 11, RNA in situ); 2 more
- p47: (embryonic stage 11, RNA in situ); (embryonic stage 12, RNA in situ)
- CG1622: (embryonic stage 12, RNA in situ); (embryonic stage 11, RNA in situ); 2 more
- CG43693: (embryonic stage 9, RNA in situ); (embryonic stage 10, RNA in situ); 2 more
- Shrm: (embryonic stage 12, RNA in situ); (embryonic stage 11, RNA in situ); 2 more
- msb1l: (embryonic stage 12, RNA in situ); (embryonic stage 11, RNA in situ)
- Orc5: (embryonic stage 11, RNA in situ); (embryonic stage 12, RNA in situ); 2 more
- ArgRS: (embryonic stage 12, RNA in situ); (embryonic stage 11, RNA in situ)
- CG8142: (embryonic stage 12, RNA in situ); (embryonic stage 11, RNA in situ)
- knrl: (embryonic stage 9, RNA in situ); (embryonic stage 10, RNA in situ)
- Mcm5 (Minichromosome maintenance 5): (embryonic stage 10, RNA in situ); (embryonic stage 9, RNA in situ); 2 more
- Tre1: (embryonic stage 9, RNA in situ); (embryonic stage 11, RNA in situ); 2 more
- neur: (embryonic stage 12, RNA in situ); (embryonic stage 9, RNA in situ); 2 more
- skd: (embryonic stage 10, RNA in situ); (embryonic stage 9, RNA in situ)
- egg: (embryonic stage 11, RNA in situ); (embryonic stage 12, RNA in situ); 2 more
- CG10939: (embryonic stage 10, RNA in situ); (embryonic stage 9, RNA in situ)
- wde: (embryonic stage 11, RNA in situ); (embryonic stage 12, RNA in situ)
- ac: (embryonic stage 11, RNA in situ); (embryonic stage 12, RNA in situ)
- Piezo: (embryonic stage 9, RNA in situ); (embryonic stage 11, RNA in situ); 2 more
- Dyrk2: (embryonic stage 10, RNA in situ); (embryonic stage 9, RNA in situ)
- ref(2)P: (embryonic stage 9, RNA in situ); (embryonic stage 10, RNA in situ)
- eIF3e (eukaryotic translation initiation factor 3 subunit e): (embryonic stage 11, RNA in situ); (embryonic stage 12, RNA in situ)
- Rad60: (embryonic stage 12, RNA in situ); (embryonic stage 9, RNA in situ); 2 more
- RpS12: (embryonic stage 12, RNA in situ); (embryonic stage 11, RNA in situ)
- CG4951: (embryonic stage 10, RNA in situ); (embryonic stage 12, RNA in situ); 2 more
- Rcc1: (embryonic stage 12, RNA in situ); (embryonic stage 9, RNA in situ); 2 more
- hkb: (embryonic stage 11, RNA in situ); (embryonic stage 10, RNA in situ); 2 more
- msl-1 (male-specific lethal 1): (embryonic stage 12, RNA in situ); (embryonic stage 11, RNA in situ)
- CG16953: (embryonic stage 11, RNA in situ); (embryonic stage 12, RNA in situ)
- Wnt4: (embryonic stage 10, RNA in situ); (embryonic stage 11, RNA in situ); 2 more
- Drgx: (embryonic stage 12, RNA in situ); (embryonic stage 11, RNA in situ)
- Ect3: (embryonic stage 11, RNA in situ); (embryonic stage 12, RNA in situ); 2 more
- CG8654: (embryonic stage 11, RNA in situ); (embryonic stage 9, RNA in situ); 2 more
- SF2: (embryonic stage 12, RNA in situ); (embryonic stage 11, RNA in situ)
- ZAP3: (embryonic stage 10, RNA in situ); (embryonic stage 9, RNA in situ); 2 more
- Hacl: (embryonic stage 10, RNA in situ); (embryonic stage 9, RNA in situ)
- Lrch: (embryonic stage 11, RNA in situ); (embryonic stage 10, RNA in situ); 2 more
- slmb: (embryonic stage 11, RNA in situ); (embryonic stage 12, RNA in situ)
- Cdk2 (Cyclin-dependent kinase 2): (embryonic stage 11, RNA in situ); (embryonic stage 12, RNA in situ); 2 more
- aln: (embryonic stage 11, RNA in situ); (embryonic stage 12, RNA in situ)
- mRpL45: (embryonic stage 10, RNA in situ); (embryonic stage 9, RNA in situ); 2 more
- RPA2: (embryonic stage 10, RNA in situ); (embryonic stage 9, RNA in situ); 2 more
- Gsc: (embryonic stage 10, RNA in situ); (embryonic stage 11, RNA in situ); 2 more
- eIF5: (embryonic stage 12, RNA in situ); (embryonic stage 11, RNA in situ)
- aurB: (embryonic stage 10, RNA in situ); (embryonic stage 11, RNA in situ); 2 more
- pod1: (embryonic stage 11, RNA in situ); (embryonic stage 9, RNA in situ); 2 more
- mld: (embryonic stage 11, RNA in situ); (embryonic stage 12, RNA in situ); 2 more
- Df31: (embryonic stage 11, RNA in situ); (embryonic stage 12, RNA in situ)
- pita: (embryonic stage 10, RNA in situ); (embryonic stage 12, RNA in situ); 2 more
- hb: (embryonic stage 11, RNA in situ); (embryonic stage 9, RNA in situ); 2 more
- Ptr: (embryonic stage 10, RNA in situ); (embryonic stage 9, RNA in situ)
- Drice: (embryonic stage 12, RNA in situ); (embryonic stage 11, RNA in situ)
- Arp2: (embryonic stage 12, RNA in situ); (embryonic stage 11, RNA in situ)
- Cpsf100: (embryonic stage 11, RNA in situ); (embryonic stage 12, RNA in situ); 2 more
- CASK: (embryonic stage 12, RNA in situ); (embryonic stage 11, RNA in situ)
- Ubc2: (embryonic stage 12, RNA in situ); (embryonic stage 11, RNA in situ)
- tld: (embryonic stage 9, RNA in situ); (embryonic stage 10, RNA in situ)
- RanGAP: (embryonic stage 12, RNA in situ); (embryonic stage 11, RNA in situ); 2 more
- mod(mdg4): (embryonic stage 12, RNA in situ); (embryonic stage 10, RNA in situ); 2 more
- CG4452: (embryonic stage 9, RNA in situ); (embryonic stage 12, RNA in situ); 2 more
- ATPsynG: (embryonic stage 10, RNA in situ); (embryonic stage 9, RNA in situ)
- betaTub56D: (embryonic stage 11, RNA in situ); (embryonic stage 12, RNA in situ)
- CG31368: (embryonic stage 12, RNA in situ); (embryonic stage 11, RNA in situ)
- CG3847: (embryonic stage 10, RNA in situ); (embryonic stage 11, RNA in situ); 2 more
- Uba1: (embryonic stage 10, RNA in situ); (embryonic stage 11, RNA in situ); 2 more
- CG4213: (embryonic stage 11, RNA in situ); (embryonic stage 12, RNA in situ)
- halo: (embryonic stage 10, RNA in situ); (embryonic stage 9, RNA in situ)
- gkt: (embryonic stage 11, RNA in situ); (embryonic stage 12, RNA in situ); 2 more
- CG5355: (embryonic stage 10, RNA in situ); (embryonic stage 9, RNA in situ); 2 more
- B-H2: (embryonic stage 10, RNA in situ); (embryonic stage 9, RNA in situ)
- Tmtc3: (embryonic stage 11, RNA in situ); (embryonic stage 12, RNA in situ)
- su(Hw): (embryonic stage 9, RNA in situ); (embryonic stage 12, RNA in situ); 2 more
- Hrb98DE: (embryonic stage 12, RNA in situ); (embryonic stage 11, RNA in situ)
- CG9135: (embryonic stage 11, RNA in situ); (embryonic stage 10, RNA in situ); 2 more
- E(spl)mbeta-HLH: (embryonic stage 10, RNA in situ); (embryonic stage 11, RNA in situ); 2 more
- Klp61F: (embryonic stage 11, RNA in situ); (embryonic stage 12, RNA in situ); 2 more
- path: (embryonic stage 9, RNA in situ); (embryonic stage 10, RNA in situ); 2 more
- dnr1 (defense repressor 1): (embryonic stage 11, RNA in situ); (embryonic stage 9, RNA in situ); 2 more
- nub: (embryonic stage 11, RNA in situ); (embryonic stage 10, RNA in situ); 2 more
- brat: (embryonic stage 10, RNA in situ); (embryonic stage 11, RNA in situ); 2 more
- Coop (Corepressor of Pangolin): (embryonic stage 10, RNA in situ); (embryonic stage 9, RNA in situ)
- Gli: (embryonic stage 12, RNA in situ); (embryonic stage 11, RNA in situ); 2 more
- Rbf2: (embryonic stage 10, RNA in situ); (embryonic stage 12, RNA in situ); 2 more
- PCNA (Proliferating cell nuclear antigen): (embryonic stage 9, RNA in situ); (embryonic stage 10, RNA in situ); 2 more
- CG5033: (embryonic stage 10, RNA in situ); (embryonic stage 9, RNA in situ)
- erm: (embryonic stage 10, RNA in situ); (embryonic stage 11, RNA in situ); 2 more
- chinmo: (embryonic stage 10, RNA in situ); (embryonic stage 11, RNA in situ); 2 more
- CG11164: (embryonic stage 9, RNA in situ); (embryonic stage 11, RNA in situ); 2 more
- Six4: (embryonic stage 10, RNA in situ); (embryonic stage 12, RNA in situ); 2 more
- Cdk7: (embryonic stage 9, RNA in situ); (embryonic stage 12, RNA in situ); 2 more
- stan: (embryonic stage 12, RNA in situ); (embryonic stage 11, RNA in situ)
- Sf3b2: (embryonic stage 11, RNA in situ); (embryonic stage 12, RNA in situ); 2 more
- phtm: (embryonic stage 9, RNA in situ); (embryonic stage 12, RNA in situ); 2 more
- cas: (embryonic stage 10, RNA in situ); (embryonic stage 12, RNA in situ); 2 more
- S: (embryonic stage 10, RNA in situ); (embryonic stage 9, RNA in situ); 2 more
- Ankle2: (embryonic stage 12, RNA in situ); (embryonic stage 11, RNA in situ)
- CG1440: (embryonic stage 9, RNA in situ); (embryonic stage 10, RNA in situ)
- sti: (embryonic stage 12, RNA in situ); (embryonic stage 9, RNA in situ); 2 more
- CG15480: (embryonic stage 12, RNA in situ); (embryonic stage 11, RNA in situ)
- en: (embryonic stage 9, RNA in situ); (embryonic stage 11, RNA in situ); 2 more
- CG15812: (embryonic stage 12, RNA in situ); (embryonic stage 10, RNA in situ); 2 more
- scra (scraps): (embryonic stage 11, RNA in situ); (embryonic stage 9, RNA in situ); 2 more
- ey: (embryonic stage 11, RNA in situ); (embryonic stage 9, RNA in situ); 2 more
- Skp2: (embryonic stage 12, RNA in situ); (embryonic stage 11, RNA in situ)
- Gdi: (embryonic stage 9, RNA in situ); (embryonic stage 12, RNA in situ); 2 more
- Ssdp: (embryonic stage 12, RNA in situ); (embryonic stage 11, RNA in situ)
- cnn: (embryonic stage 12, RNA in situ); (embryonic stage 10, RNA in situ); 2 more
- VhaAC45RP: (embryonic stage 12, RNA in situ); (embryonic stage 11, RNA in situ)
- Med: (embryonic stage 11, RNA in situ); (embryonic stage 10, RNA in situ); 2 more
- Rif1: (embryonic stage 10, RNA in situ); (embryonic stage 9, RNA in situ); 2 more
- Uba2: (embryonic stage 12, RNA in situ); (embryonic stage 11, RNA in situ)
- Hsp27: (embryonic stage 11, RNA in situ); (embryonic stage 12, RNA in situ)
- Ge-1: (embryonic stage 11, RNA in situ); (embryonic stage 12, RNA in situ)
- jing: (embryonic stage 11, RNA in situ); (embryonic stage 12, RNA in situ)
- Sidpn: (embryonic stage 11, RNA in situ); (embryonic stage 12, RNA in situ)
- ap: (embryonic stage 12, RNA in situ); (embryonic stage 11, RNA in situ)
- msps: (embryonic stage 9, RNA in situ); (embryonic stage 11, RNA in situ); 2 more
- ADD1: (embryonic stage 12, RNA in situ); (embryonic stage 11, RNA in situ)
- Muted: (embryonic stage 11, RNA in situ); (embryonic stage 12, RNA in situ)
- ifc: (embryonic stage 11, RNA in situ); (embryonic stage 12, RNA in situ)
- Septin4 (Septin 4): (embryonic stage 12, RNA in situ); (embryonic stage 11, RNA in situ)
- Reph: (embryonic stage 11, RNA in situ); (embryonic stage 12, RNA in situ)
- Cam: (embryonic stage 9, RNA in situ); (embryonic stage 12, RNA in situ); 2 more
- danr: (embryonic stage 11, RNA in situ); (embryonic stage 10, RNA in situ); 2 more
- RPA1: (embryonic stage 10, RNA in situ); (embryonic stage 11, RNA in situ); 2 more
- hid (head involution defective): (embryonic stage 11, RNA in situ); (embryonic stage 10, RNA in situ); 2 more
- brwl: (embryonic stage 10, RNA in situ); (embryonic stage 11, RNA in situ); 2 more
- CG12592: (embryonic stage 9, RNA in situ); (embryonic stage 11, RNA in situ); 2 more
- Letm1: (embryonic stage 11, RNA in situ); (embryonic stage 12, RNA in situ)
- sog: (embryonic stage 9, RNA in situ); (embryonic stage 10, RNA in situ)
- FoxK: (embryonic stage 12, RNA in situ); (embryonic stage 11, RNA in situ)
- gwl: (embryonic stage 12, RNA in situ); (embryonic stage 11, RNA in situ)
- ems: (embryonic stage 9, RNA in situ); (embryonic stage 12, RNA in situ); 2 more
- dan: (embryonic stage 11, RNA in situ); (embryonic stage 12, RNA in situ); 2 more
- CG31088: (embryonic stage 11, RNA in situ); (embryonic stage 12, RNA in situ)
- TfAP-2: (embryonic stage 12, RNA in situ); (embryonic stage 9, RNA in situ); 2 more
- seq: (embryonic stage 10, RNA in situ); (embryonic stage 12, RNA in situ); 2 more
- Polr3I: (embryonic stage 11, RNA in situ); (embryonic stage 12, RNA in situ)
- lbm: (embryonic stage 12, RNA in situ); (embryonic stage 11, RNA in situ)
- fj: (embryonic stage 10, RNA in situ); (embryonic stage 9, RNA in situ)
- Brf: (embryonic stage 12, RNA in situ); (embryonic stage 11, RNA in situ)
- onecut: (embryonic stage 12, RNA in situ); (embryonic stage 11, RNA in situ)
- TfIIA-S: (embryonic stage 10, RNA in situ); (embryonic stage 9, RNA in situ)
- Rtel1: (embryonic stage 9, RNA in situ); (embryonic stage 10, RNA in situ); 2 more
- CG5888: (embryonic stage 12, RNA in situ); (embryonic stage 11, RNA in situ)
- aos (argos): (embryonic stage 9, RNA in situ); (embryonic stage 10, RNA in situ)
- htk: (embryonic stage 10, RNA in situ); (embryonic stage 9, RNA in situ)
- Naa80: (embryonic stage 11, RNA in situ); (embryonic stage 12, RNA in situ)
- Mink: (embryonic stage 9, RNA in situ); (embryonic stage 12, RNA in situ); 2 more
- Nup54: (embryonic stage 10, RNA in situ); (embryonic stage 12, RNA in situ); 2 more
- CG1910 (uncharacterized protein): (embryonic stage 12, RNA in situ); (embryonic stage 11, RNA in situ)
- Nin: (embryonic stage 10, RNA in situ); (embryonic stage 9, RNA in situ)
- bora: (embryonic stage 11, RNA in situ); (embryonic stage 12, RNA in situ); 2 more
- CG4972 (uncharacterized protein): (embryonic stage 12, RNA in situ); (embryonic stage 11, RNA in situ)
- asf1: (embryonic stage 12, RNA in situ); (embryonic stage 9, RNA in situ); 2 more
- kuk: (embryonic stage 10, RNA in situ); (embryonic stage 9, RNA in situ); 2 more
- CG6178: (embryonic stage 11, RNA in situ); (embryonic stage 12, RNA in situ)
- Trim9: (embryonic stage 9, RNA in situ); (embryonic stage 12, RNA in situ); 2 more
- CG4707: (embryonic stage 11, RNA in situ); (embryonic stage 12, RNA in situ)
- dpa: (embryonic stage 12, RNA in situ); (embryonic stage 10, RNA in situ); 2 more
- Set8: (embryonic stage 11, RNA in situ); (embryonic stage 12, RNA in situ); 2 more
- REPTOR-BP: (embryonic stage 11, RNA in situ); (embryonic stage 12, RNA in situ)
- wwk: (embryonic stage 12, RNA in situ); (embryonic stage 11, RNA in situ)
- Acf: (embryonic stage 12, RNA in situ); (embryonic stage 9, RNA in situ); 2 more
- Ama: (embryonic stage 9, RNA in situ); (embryonic stage 10, RNA in situ)
- CG45075: (embryonic stage 11, RNA in situ); (embryonic stage 12, RNA in situ)
- rad50: (embryonic stage 11, RNA in situ); (embryonic stage 10, RNA in situ); 2 more
- Obp99a: (embryonic stage 12, RNA in situ); (embryonic stage 10, RNA in situ); 2 more
- rl: (embryonic stage 11, RNA in situ); (embryonic stage 12, RNA in situ)
- nod: (embryonic stage 12, RNA in situ); (embryonic stage 11, RNA in situ); 2 more
- Moca-cyp: (embryonic stage 11, RNA in situ); (embryonic stage 12, RNA in situ)
- NaPi-III: (embryonic stage 12, RNA in situ); (embryonic stage 11, RNA in situ)
- smo: (embryonic stage 10, RNA in situ); (embryonic stage 9, RNA in situ); 2 more
- Galphaq (G protein alpha subunit q): (embryonic stage 11, RNA in situ); (embryonic stage 12, RNA in situ)
- prg: (embryonic stage 11, RNA in situ); (embryonic stage 12, RNA in situ)
- Teh2: (embryonic stage 12, RNA in situ); (embryonic stage 11, RNA in situ)
- sbb: (embryonic stage 11, RNA in situ); (embryonic stage 12, RNA in situ)
- cib: (embryonic stage 12, RNA in situ); (embryonic stage 11, RNA in situ)
- Rnp4F: (embryonic stage 10, RNA in situ); (embryonic stage 12, RNA in situ); 2 more
- corn: (embryonic stage 12, RNA in situ); (embryonic stage 11, RNA in situ); 2 more
- Gem2: (embryonic stage 10, RNA in situ); (embryonic stage 12, RNA in situ); 2 more
- smal: (embryonic stage 9, RNA in situ); (embryonic stage 10, RNA in situ)
- CDK2AP1: (embryonic stage 12, RNA in situ); (embryonic stage 11, RNA in situ)
- pzg: (embryonic stage 12, RNA in situ); (embryonic stage 10, RNA in situ); 2 more
- Ssb-c31a: (embryonic stage 11, RNA in situ); (embryonic stage 12, RNA in situ)
- CG9514: (embryonic stage 12, RNA in situ); (embryonic stage 10, RNA in situ); 2 more
- CG14321: (embryonic stage 11, RNA in situ); (embryonic stage 12, RNA in situ); 2 more
- tup: (embryonic stage 12, RNA in situ); (embryonic stage 11, RNA in situ)
- Sema5c: (embryonic stage 9, RNA in situ); (embryonic stage 10, RNA in situ)
- CG9485: (embryonic stage 12, RNA in situ); (embryonic stage 11, RNA in situ); 2 more
- kdn: (embryonic stage 12, RNA in situ); (embryonic stage 11, RNA in situ)
- chn: (embryonic stage 12, RNA in situ); (embryonic stage 10, RNA in situ); 2 more
- NetB: (embryonic stage 11, RNA in situ); (embryonic stage 12, RNA in situ)
- RalGPS (Ral GEF with PH domain and SH3 binding motif): (embryonic stage 10, RNA in situ); (embryonic stage 11, RNA in situ); 2 more
- TBC1d7: (embryonic stage 11, RNA in situ); (embryonic stage 12, RNA in situ)
- yellow-e3: (embryonic stage 11, RNA in situ); (embryonic stage 10, RNA in situ); 2 more
- Snr1: (embryonic stage 12, RNA in situ); (embryonic stage 11, RNA in situ); 2 more
- zfh2: (embryonic stage 11, RNA in situ); (embryonic stage 10, RNA in situ); 2 more
- Toll-7: (embryonic stage 9, RNA in situ); (embryonic stage 11, RNA in situ); 2 more
- Kr-h1: (embryonic stage 11, RNA in situ); (embryonic stage 12, RNA in situ)
